Organism: Homo sapiens
Source: ChEA3 tissue library, ovary
Content: genes co-expressed with the factor in samples of this tissue

Co-expressed genes (300):
ZBTB10, KMT2C, PGBD4P1, UBN2, TRBV7-5, TRBV10-1, TRBV11-1, RP11-184J23.2, PATJ, TRBV22-1, TRBV12-1, TRBV6-8, TRBV26, TRBV6-9, TRBV6-6, TRBV6-7, TRBV10-2, NYNRIN, DENND11, TRBV21-1, RP11-277I20.2, TRBVB, MRPL42P6, CEP68, FBXO21,
NEO1, HMGB1P41, TRBV7-9, GPCPD1, MBOAT1, LPP, TRBV23-1, EEF1B2P8, SYNE2, RP11-339D20.1, ERBB3, XPR1, TRBV8-1, RP11-744O11.2, PLCG2, TRBV27, TRBV17, DDR1, PHC3, RBM12B, ZBTB37, TRBV6-4, STON1, ESR1, SFT2D2,
OR7E11P, TRBV5-3, RP11-384L8.2, ATP2B4, NAALADL2, BNIP3P22, KLHL24, TRBV5-5, AC002429.4, PTPRF, KIAA1217, LPAR3, PELI2, TRBV11-3, MATN2, INO80D, PBX1, AC003989.3, AHNAK, MTND2P2, FRZB, AC019185.3, VCPIP1, TRBV6-3, PLXDC2,
AC074290.1, MYLIP, TC2N, RP11-427P5.2, ZNF354B, KCTD12, FAIM2, ZNF292, PCMTD1, MTND5P26, PHIP, RB1CC1, CYP4A27P, RP11-231E6.3, GMNC, RP11-662I13.1, ASH1L, RNF150, OR9A1P, FOXO3, AP000769.1, AVL9, HSPE1P11, NSD1, AKAP9,
KIAA1671, ZBTB44, RAPGEF5, BICRAL, RP11-655M14.14, RPS27P16, AHR, MACF1, ST6GAL1, RP11-183E9.2, SLC40A1, ZNF737, RNF152, PRKCI, ZFP36L2, FAM166AP3, ZKSCAN1, EFCAB14, SEPTIN7P6, TRBV28, TRBV14, REST, RP11-629O1.3, TRBV7-8, AGO3,
HINT1P2, RP11-311B14.1, RP11-211A18.1, MYCL, VPS13D, TRBV6-5, AC104058.1, DIPK2A, PEAK1, ATP5MKP1, MRTFB, ZNF623, LRIG1, LIFR, TRBV4-2, PAIP2B, ZNF518A, BIRC6, IGF1, KB-1562D12.3, NOTCH2, TRIM38, SESN3, CYP4A44P, VTCN1,
UBR2, ZBED6, TRBV7-4, TRBV5-8, RSF1, THSD4, NCOA2, DDX6, XIAP, MARF1, PLEKHG1, KMT5B, RP11-312A15.1, NUMA1, TMPRSS11GP, TUBB8P11, PNRC1, EIF4A2, KDM7A, KCND2, PPP1R9A, SORL1, ZBTB41, TMED11P, ANKRD6,
PARP14, ATF7IP, CREBRF, HSPE1P13, ARHGAP5, NFIA, RP11-428I12.1, RP11-526I8.2, ARHGEF3, BNIP3P40, ZFP62, RP3-509L4.3, ZNF808, HOMER2, CP, PURB, HIP1, STON2, AC159540.14, CCDC6, ZNF800, NPR1, BMPR2, HIPK3, MGA,
ESRP1, AQP5, IRF2BP2, ASXL2, ARID2, EIF4E3, MGAT4A, USP54, KIDINS220, OXR1, RIF1, VPS13C, ZNF33A, ZMYM4, MAP3K1, EIF1AXP2, ADNP, USP9X, ZNF117, KB-1562D12.2, SLC5A3, AC013286.1, RASEF, ZNF252P, RP11-507K12.1,
GRHL2, RP3-431P23.2, LRBA, GOLGB1, RP11-263C24.3, TRBV12-5, CHL1, EEF2K, RSBN1L, SACK1A, MTCO1P19, RP11-216F5.1, MSLN, TNS3, ZNF91, GTF2I, ABCA1, RFX3, SCAI, HIVEP2, ZBTB20, ZNF493, ZC3H11A, ZNF148, EPC1,
KCNE3, ZKSCAN8, MYO5C, KIF1B, EPM2AIP1, ZNF217, TRRAP, BACE1, HIVEP1, CRYBG1, FGFR2, UTRN, PLCB1, RP11-747H7.1, ZNF736, ZYG11B, ZNF506, RAI2, MTATP6P19, SP3, HAPSTR1, NDUFB4P6, GLRX5, BLTP3A, CHD7,
ALMS1, MYO9A, NR2C2, LATS1, TCP11L2, TNFSF10, TRBV7-1, BRAF, EHF, VIM2P, CLOCK, TRBV19, ITPKB, PTPRG, DDX60, RHEX, FRMD4B, RP11-330C7.3, ZNF264, GRIN2A, PIAS2, ENPP7P5, TENM4, BRWD1, LMBR1

Transcription factor: ZNF704 (zinc finger protein 704)
